# peptide hormone secretion

Organism: Bos taurus
Source: Gene Ontology annotations
Aspect: biological process
Evidence codes: IEA electronic annotation; ISS sequence or structural similarity

The regulated release of a peptide hormone from a cell.

Genes annotated directly (3):
- EDN1 (endothelin 1): involved in, IEA
- EXOC3L1 (exocyst complex component 3 like 1): involved in, ISS
- PRL (prolactin): involved in, ISS (occurs in mammary gland fat; happens during lactation)

Further genes annotated to more specific terms (23):
- ADCYAP1 (adenylate cyclase activating polypeptide 1)
- CDK16 (cyclin dependent kinase 16)
- CPLX3 (complexin 3)
- FAM3B (FAM3 metabolism regulating signaling molecule B)
- FKBP1B (FKBP prolyl isomerase 1B)
- FSHB (follicle stimulating hormone subunit beta)
- FSHR (follicle stimulating hormone receptor)
- GH1 (growth hormone 1)
- GHRH (growth hormone releasing hormone)
- HNF1A (HNF1 homeobox A)
- HNF1B (HNF1 homeobox B)
- MAFA (MAF bZIP transcription factor A)
- PARK7 (Parkinsonism associated deglycase)
- PRKACA (protein kinase cAMP-activated catalytic subunit alpha)
- PTPRN (protein tyrosine phosphatase receptor type N)
- RAB11B (RAB11B, member RAS oncogene family)
- RAB11FIP2 (RAB11 family interacting protein 2)
- RAB1A (RAB1A, member RAS oncogene family)
- SELENOT (selenoprotein T)
- SLC30A8 (solute carrier family 30 member 8)
- SNAPIN (SNAP associated protein)
- SNX19 (sorting nexin 19)
- VIP (vasoactive intestinal peptide)

Identifier: GO:0030072
Parent terms: is a peptide secretion; is a hormone secretion; is a nitrogen compound transport
Child terms with annotated genes: insulin secretion (19); growth hormone secretion (3); prolactin secretion (1)
